# juxtaparanode region of axon

Organism: Xenopus laevis
Source: Gene Ontology annotations
Aspect: cellular component
Evidence codes: ISS sequence or structural similarity

A region of an axon near a node of Ranvier that is between the paranode and internode regions.

Genes annotated directly (1):
- kcna2.L (potassium channel, voltage gated shaker related subfamily A, member 2 L homeolog): located in, ISS

Identifier: GO:0044224
Synonyms: juxtaparanodal region; juxtaparanode
Parent terms: is a cellular anatomical structure; part of main axon
